regulation of cell activation
Danio rerio, Gene Ontology annotations

Any process that modulates the frequency, rate or extent of cell activation, the change in the morphology or behavior of a cell resulting from exposure to an activating factor such as a cellular or soluble ligand.

Identifier: GO:0050865
Parent terms: is a regulation of cellular process; is a regulation of multicellular organismal process
Regulates: regulates cell activation
Child terms with annotated genes: regulation of leukocyte activation (57); regulation of platelet activation (5); negative regulation of cell activation (14); positive regulation of cell activation (23)
Aspect: biological process
Evidence codes: IEA electronic annotation

Genes annotated directly (1):
- jak3 (Janus kinase 3 (a protein tyrosine kinase, leukocyte)): involved in, IEA

Further genes annotated to more specific terms (62):
ambra1a, ambra1b, arg1, b2m, b2ml, bcl6aa, brd4, cd28, cyria, ddx46, dock8, ela2, emilin2a, emilin2b, foxp3a, gpr183a, gpr183b, hspa4l, irf7, kat2a, kmt5b, loxl3a, loxl3b, med14, mettl3,
mhc2d4b, mhc2d8.35a1, mhc2d8.35b2, mhc2d8.46a, mhc2dbb, mhc2dga, mhc2dhb, ndrg1b, nfam1, opa1, pag1, pdpn, phf6, ppp2r3c, ripor2, samsn1b, sash3, sc:d189, sh3rf1, si:ch211-67e16.3, si:dkey-169i5.4, si:dkey-1h24.6, si:dkey-208m12.2, si:dkey-224b4.5, si:dkey-70p6.1,
stat5a, tmx1, tnfaip8l2a, tnfaip8l2b, tp53bp1, tyrobp, zgc:113337, zgc:123297, zgc:153759, zgc:153911, zgc:162154, zmp:0000001006
